Structure: somatic muscle primordium (part 1 of 2)
Species: Drosophila melanogaster
Database: Alliance of Genome Resources curated wild-type expression
Description: Primordium of the larval segmentally-repeated body wall musculature. It arises from the outer layer of the trunk mesoderm. During germ band shortening (stage 13), it segregates into loose segmental clusters. Within these clusters, muscle formation proceeds by fusion of fusion competent myoblasts to muscle founder cells. Formation of the embryonic/larval somatic musculature is complete by stage 17.
Identifier: FBbt:00005518
Parent terms: is a developing embryonic structure; is a primordium; is a somatic trunk mesoderm derivative; part of presumptive embryonic/larval muscle system
Child terms with annotated genes: embryonic somatic muscle (38)

Genes expressed here (421):
- CG33502: (embryonic stage 11, RNA in situ); (embryonic stage 12, RNA in situ)
- en: (embryonic stage 11, RNA in situ); (embryonic stage 12, RNA in situ)
- ND-42: (embryonic stage 11, RNA in situ); (embryonic stage 12, RNA in situ)
- Noc3 (Nucleolar complex protein 3): (embryonic stage 12, RNA in situ); (embryonic stage 11, RNA in situ)
- CG12288: (embryonic stage 12, RNA in situ); (embryonic stage 11, RNA in situ)
- CG11267: (embryonic stage 12, RNA in situ); (embryonic stage 11, RNA in situ)
- CG12909: (embryonic stage 11, RNA in situ); (embryonic stage 12, RNA in situ)
- indra: (embryonic stage 11, RNA in situ); (embryonic stage 12, RNA in situ)
- peng: (embryonic stage 11, RNA in situ); (embryonic stage 12, RNA in situ)
- NetB: (embryonic stage 11, RNA in situ); (embryonic stage 12, RNA in situ)
- Mical: (embryonic stage 13, immunohistochemistry) PMID:17350233; (embryonic stage 14, RNA in situ) PMID:17350233; 2 more
- Abd-B: (embryonic stage 12, RNA in situ); (embryonic stage 11, RNA in situ)
- CG32409: (embryonic stage 11, RNA in situ); (embryonic stage 12, RNA in situ)
- twi: (embryonic stage 12, RNA in situ); (embryonic stage 11, RNA in situ); 2 more
- Pdp: (embryonic stage 11, RNA in situ); (embryonic stage 12, RNA in situ)
- vig (vasa intronic gene): (embryonic stage 12, RNA in situ); (embryonic stage 11, RNA in situ)
- ATPsynD: (embryonic stage 12, RNA in situ); (embryonic stage 11, RNA in situ)
- CG9330: (embryonic stage 12, RNA in situ); (embryonic stage 11, RNA in situ)
- chn (charlatan): (embryonic stage 12, RNA in situ); (embryonic stage 11, RNA in situ)
- CG8010: (embryonic stage 11, RNA in situ); (embryonic stage 12, RNA in situ)
- RFeSP: (embryonic stage 12, RNA in situ); (embryonic stage 11, RNA in situ)
- Dyrk2: (embryonic stage 12, RNA in situ); (embryonic stage 11, RNA in situ)
- CG32428: (embryonic stage 12, RNA in situ); (embryonic stage 11, RNA in situ)
- Egfr: (embryonic stage 11, RNA in situ); (embryonic stage 12, RNA in situ)
- CG13005: (embryonic stage 12, RNA in situ); (embryonic stage 11, RNA in situ)
- Hsdl2: (embryonic stage 12, RNA in situ); (embryonic stage 11, RNA in situ)
- CG14687: (embryonic stage 12, RNA in situ) PMID:16740481; (embryonic stage 11, RNA in situ); 2 more
- Him: (embryonic stage 12, immunohistochemistry) PMID:17702578; (embryonic stage 13, in situ reporter) PMID:17702578; 5 more
- CG10428: (embryonic stage 12, RNA in situ); (embryonic stage 11, RNA in situ)
- La (La autoantigen-like): (embryonic stage 12, RNA in situ); (embryonic stage 11, RNA in situ)
- mRpL48: (embryonic stage 12, RNA in situ); (embryonic stage 11, RNA in situ)
- flr: (embryonic stage 12, RNA in situ); (embryonic stage 11, RNA in situ)
- Pnn: (embryonic stage 11, RNA in situ); (embryonic stage 12, RNA in situ)
- Grip: (embryonic stage 12, RNA in situ); (embryonic stage 11, RNA in situ)
- viaf: (embryonic stage 12, RNA in situ); (embryonic stage 11, RNA in situ)
- Gs1: (embryonic stage 11, RNA in situ); (embryonic stage 12, RNA in situ)
- Sirt2: (embryonic stage 12, RNA in situ); (embryonic stage 11, RNA in situ)
- CCT4: (embryonic stage 11, RNA in situ); (embryonic stage 12, RNA in situ)
- tx (taxi): (embryonic stage 12, RNA in situ); (embryonic stage 11, RNA in situ)
- CG8064: (embryonic stage 12, RNA in situ); (embryonic stage 11, RNA in situ)
- Hsp60A: (embryonic stage 12, RNA in situ); (embryonic stage 11, RNA in situ)
- nudC: (embryonic stage 11, RNA in situ); (embryonic stage 12, RNA in situ)
- Nap1: (embryonic stage 11, RNA in situ); (embryonic stage 12, RNA in situ)
- CG44838: (embryonic stage 11, RNA in situ); (embryonic stage 12, RNA in situ)
- CG11811: (embryonic stage 12, RNA in situ); (embryonic stage 11, RNA in situ)
- CG12391: (embryonic stage 12, RNA in situ); (embryonic stage 11, RNA in situ)
- CHES-1-like: (embryonic stage 13, RNA in situ) PMID:14745961; (embryonic stage 11, RNA in situ); 3 more
- rst: (embryonic stage 11, RNA in situ); (embryonic stage 12, RNA in situ)
- mod(mdg4): (embryonic stage 11, RNA in situ); (embryonic stage 12, RNA in situ)
- CycA: (embryonic stage 12, RNA in situ); (embryonic stage 11, RNA in situ)
- Nxt1: (embryonic stage 12, RNA in situ); (embryonic stage 11, RNA in situ)
- Nacalpha: (embryonic stage 12, RNA in situ); (embryonic stage 11, RNA in situ)
- dlp: (embryonic stage 12, RNA in situ); (embryonic stage 11, RNA in situ)
- NHP2: (embryonic stage 11, RNA in situ); (embryonic stage 12, RNA in situ)
- ND-SGDH: (embryonic stage 12, RNA in situ); (embryonic stage 11, RNA in situ)
- lin-28: (embryonic stage 12, RNA in situ); (embryonic stage 11, RNA in situ)
- RnpS1: (embryonic stage 11, RNA in situ); (embryonic stage 12, RNA in situ)
- Sdc: (embryonic stage 12, RNA in situ); (embryonic stage 11, RNA in situ)
- Lime: (embryonic stage 12, RNA in situ); (embryonic stage 11, RNA in situ)
- CG32813: (embryonic stage 12, RNA in situ); (embryonic stage 11, RNA in situ)
- CG1910: (embryonic stage 11, RNA in situ); (embryonic stage 12, RNA in situ)
- Cnb: (embryonic stage 12, RNA in situ); (embryonic stage 11, RNA in situ)
- Pfdn1: (embryonic stage 11, RNA in situ); (embryonic stage 12, RNA in situ)
- kon: (embryonic stage 11, RNA in situ); (embryonic stage 12, RNA in situ)
- eIF3j (eukaryotic translation initiation factor 3 subunit j): (embryonic stage 12, RNA in situ); (embryonic stage 11, RNA in situ)
- TpnC73F: (embryonic stage 12, RNA in situ); (embryonic stage 11, RNA in situ)
- Src64B: (embryonic stage 12, RNA in situ); (embryonic stage 11, RNA in situ)
- pod1: (embryonic stage 12, RNA in situ); (embryonic stage 11, RNA in situ)
- ATPsynO: (embryonic stage 12, RNA in situ); (embryonic stage 11, RNA in situ)
- nero: (embryonic stage 12, RNA in situ); (embryonic stage 11, RNA in situ)
- Polr2E: (embryonic stage 12, RNA in situ); (embryonic stage 11, RNA in situ)
- atos: (embryonic stage 12, RNA in situ); (embryonic stage 11, RNA in situ)
- CG9799: (embryonic stage 11, RNA in situ); (embryonic stage 12, RNA in situ)
- Acadvl: (embryonic stage 11, RNA in situ); (embryonic stage 12, RNA in situ)
- beta-Spec (beta Spectrin): (embryonic stage 14, immunohistochemistry) PMID:7925008; (embryonic stage 13, immunohistochemistry) PMID:7925008; 3 more
- Mlc1: (embryonic stage 15, RNA in situ) PMID:18198273; (embryonic stage 14, RNA in situ) PMID:18198273; 1 more
- CG11837: (embryonic stage 12, RNA in situ); (embryonic stage 11, RNA in situ)
- bap: (embryonic stage 12, RNA in situ); (embryonic stage 11, RNA in situ)
- drl: (embryonic stage 11, RNA in situ); (embryonic stage 12, RNA in situ)
- ewg: (embryonic stage 12, RNA in situ); (embryonic stage 11, RNA in situ)
- CG6891: (embryonic stage 11, RNA in situ); (embryonic stage 12, RNA in situ)
- unc-45: (embryonic stage 11, RNA in situ); (embryonic stage 12, RNA in situ)
- Ilk: (embryonic stage 11, RNA in situ); (embryonic stage 12, RNA in situ)
- Nin: (embryonic stage 12, RNA in situ); (embryonic stage 11, RNA in situ)
- Rrp5: (embryonic stage 12, RNA in situ); (embryonic stage 11, RNA in situ)
- CG10479 (uncharacterized protein): (embryonic stage 11, RNA in situ); (embryonic stage 12, RNA in situ)
- CG17752: (embryonic stage 11, RNA in situ); (embryonic stage 12, RNA in situ)
- Hsc70-5: (embryonic stage 11, RNA in situ); (embryonic stage 12, RNA in situ)
- CG8366: (embryonic stage 12, RNA in situ); (embryonic stage 11, RNA in situ)
- CG32344: (embryonic stage 11, RNA in situ); (embryonic stage 12, RNA in situ)
- srl: (embryonic stage 12, RNA in situ); (embryonic stage 11, RNA in situ)
- Dld: (embryonic stage 12, RNA in situ); (embryonic stage 11, RNA in situ)
- CG7215 (uncharacterized protein): (embryonic stage 11, RNA in situ); (embryonic stage 12, RNA in situ)
- Arpc1: (embryonic stage 12, RNA in situ); (embryonic stage 11, RNA in situ)
- Idh3a: (embryonic stage 11, RNA in situ); (embryonic stage 12, RNA in situ)
- how: (embryonic stage 12, RNA in situ); (embryonic stage 11, RNA in situ)
- numb: (embryonic stage 11, RNA in situ) PMID:9428422
- Atxn7: (embryonic stage 11, RNA in situ); (embryonic stage 12, RNA in situ)
- hfw: (embryonic stage 11, RNA in situ); (embryonic stage 12, RNA in situ)
- pths: (embryonic stage 12, RNA in situ); (embryonic stage 11, RNA in situ)
- CG32500 (uncharacterized protein): (embryonic stage 12, RNA in situ); (embryonic stage 11, RNA in situ)
- PIG-B: (embryonic stage 12, RNA in situ); (embryonic stage 11, RNA in situ)
- Tif-IA: (embryonic stage 12, RNA in situ); (embryonic stage 11, RNA in situ)
- mRpL19: (embryonic stage 11, RNA in situ); (embryonic stage 12, RNA in situ)
- Galphas: (embryonic stage 12, RNA in situ); (embryonic stage 11, RNA in situ)
- CG11134: (embryonic stage 11, RNA in situ); (embryonic stage 12, RNA in situ)
- Mlc2 (Myosin light chain 2): (embryonic stage 15, RNA in situ) PMID:18198273; (embryonic stage 14, RNA in situ) PMID:18198273; 1 more
- nst: (embryonic stage 12, RNA in situ); (embryonic stage 11, RNA in situ)
- Hip14: (embryonic stage 12, RNA in situ); (embryonic stage 11, RNA in situ)
- rau: (embryonic stage 12, RNA in situ); (embryonic stage 11, RNA in situ)
- Adgf-A: (embryonic stage 11, RNA in situ); (embryonic stage 12, RNA in situ)
- CG11444: (embryonic stage 11, RNA in situ); (embryonic stage 12, RNA in situ)
- Arf6: (embryonic stage 12, RNA in situ); (embryonic stage 11, RNA in situ)
- Git: (embryonic stage 11, RNA in situ); (embryonic stage 12, RNA in situ)
- l(1)sc: (embryonic stage 12, immunohistochemistry) PMID:7557389; (embryonic stage 11, immunohistochemistry) PMID:7557389; 3 more
- CG4440: (embryonic stage 12, RNA in situ); (embryonic stage 11, RNA in situ)
- Max: (embryonic stage 11, RNA in situ); (embryonic stage 12, RNA in situ)
- CG3224: (embryonic stage 11, RNA in situ); (embryonic stage 12, RNA in situ)
- Vrp1: (embryonic stage 11, RNA in situ); (embryonic stage 12, RNA in situ)
- CG31999: (embryonic stage 12, RNA in situ); (embryonic stage 11, RNA in situ)
- U3-55K: (embryonic stage 12, RNA in situ); (embryonic stage 11, RNA in situ)
- Elp3: (embryonic stage 11, RNA in situ); (embryonic stage 12, RNA in situ)
- CG8289: (embryonic stage 12, RNA in situ); (embryonic stage 11, RNA in situ)
- porin: (embryonic stage 12, RNA in situ); (embryonic stage 11, RNA in situ)
- Prp16: (embryonic stage 12, RNA in situ); (embryonic stage 11, RNA in situ)
- Trm1: (embryonic stage 11, RNA in situ); (embryonic stage 12, RNA in situ)
- CG12576: (embryonic stage 11, RNA in situ); (embryonic stage 12, RNA in situ)
- Taf10b (TBP-associated factor 10b): (embryonic stage 12, immunohistochemistry) PMID:10669741; (embryonic stage 10, immunohistochemistry) PMID:10669741; 3 more
- Gar1: (embryonic stage 12, RNA in situ); (embryonic stage 11, RNA in situ)
- CG8531: (embryonic stage 12, RNA in situ); (embryonic stage 11, RNA in situ)
- nop5: (embryonic stage 12, RNA in situ); (embryonic stage 11, RNA in situ)
- Mitofilin: (embryonic stage 12, RNA in situ); (embryonic stage 11, RNA in situ)
- und: (embryonic stage 12, RNA in situ); (embryonic stage 11, RNA in situ)
- rib: (embryonic stage 12, RNA in situ); (embryonic stage 11, RNA in situ)
- Kah: (embryonic stage 11, RNA in situ); (embryonic stage 12, RNA in situ)
- alphaTub67C: (embryonic stage 11, RNA in situ); (embryonic stage 12, RNA in situ)
- Tom20 (Translocase of outer membrane 20): (embryonic stage 11, RNA in situ); (embryonic stage 12, RNA in situ)
- Act87E: (embryonic stage 12, RNA in situ); (embryonic stage 11, RNA in situ)
- Idgf6: (embryonic stage 11, RNA in situ); (embryonic stage 12, RNA in situ)
- Ns2: (embryonic stage 12, RNA in situ); (embryonic stage 11, RNA in situ)
- out: (embryonic stage 11, RNA in situ); (embryonic stage 12, RNA in situ)
- Pdp1: (embryonic stage 14, RNA in situ) PMID:10926776; (embryonic stage 13, RNA in situ) PMID:10926776; 2 more
- cib: (embryonic stage 11, RNA in situ); (embryonic stage 12, RNA in situ)
- Fkbp39: (embryonic stage 12, RNA in situ); (embryonic stage 11, RNA in situ)
- coro: (embryonic stage 11, RNA in situ); (embryonic stage 12, RNA in situ)
- CG6972: (embryonic stage 13, RNA in situ) PMID:18198273; (embryonic stage 15, RNA in situ) PMID:18198273; 3 more
- spoon: (embryonic stage 12, RNA in situ); (embryonic stage 11, RNA in situ)
- Prat: (embryonic stage 11, RNA in situ); (embryonic stage 12, RNA in situ)
- lmd: (embryonic stage 11, RNA in situ); (embryonic stage 12, RNA in situ)
- pxb (pxb): (embryonic stage 11, RNA in situ); (embryonic stage 12, RNA in situ)
- Not1: (embryonic stage 12, RNA in situ); (embryonic stage 11, RNA in situ)
- Sirup: (embryonic stage 12, RNA in situ); (embryonic stage 11, RNA in situ)
- REG: (embryonic stage 11, RNA in situ); (embryonic stage 12, RNA in situ)
- Nup50: (embryonic stage 12, RNA in situ); (embryonic stage 11, RNA in situ)
- Ns3: (embryonic stage 12, RNA in situ); (embryonic stage 11, RNA in situ)
- CG6769: (embryonic stage 12, RNA in situ); (embryonic stage 11, RNA in situ)
- CG32857: (embryonic stage 11, RNA in situ); (embryonic stage 12, RNA in situ)
- mEFG1: (embryonic stage 11, RNA in situ); (embryonic stage 12, RNA in situ)
- rols: (embryonic stage 11, RNA in situ); (embryonic stage 12, RNA in situ)
- mab-21: (embryonic stage 11, RNA in situ); (embryonic stage 12, RNA in situ)
- lms: (embryonic stage 14, RNA in situ) PMID:21179520; (embryonic stage 12, RNA in situ); 2 more
- miple1: (embryonic stage 11, RNA in situ); (embryonic stage 12, RNA in situ)
- Rac2: (embryonic stage 12, RNA in situ); (embryonic stage 11, RNA in situ)
- pdgy: (embryonic stage 12, RNA in situ); (embryonic stage 11, RNA in situ)
- CG33144: (embryonic stage 12, RNA in situ); (embryonic stage 11, RNA in situ)
- CG13126: (embryonic stage 11, RNA in situ); (embryonic stage 12, RNA in situ)
- Ttd14: (embryonic stage 11, RNA in situ); (embryonic stage 12, RNA in situ)
- Rbf (Retinoblastoma-family protein): (embryonic stage 11, RNA in situ); (embryonic stage 12, RNA in situ)
- CG1416: (embryonic stage 12, RNA in situ); (embryonic stage 11, RNA in situ)
- htl: (embryonic stage 11, RNA in situ); (embryonic stage 12, RNA in situ)
- gsb-n: (embryonic stage 11, RNA in situ); (embryonic stage 12, RNA in situ)
- CG2656: (embryonic stage 11, RNA in situ); (embryonic stage 12, RNA in situ)
- Nhe2: (embryonic stage 12, RNA in situ); (embryonic stage 11, RNA in situ)
- Map205 (Microtubule-associated protein 205): (embryonic stage 11, RNA in situ); (embryonic stage 12, RNA in situ)
- CG1671: (embryonic stage 11, RNA in situ); (embryonic stage 12, RNA in situ)
- Poxm: (embryonic stage 11, immunohistochemistry) PMID:17942482; (embryonic stage 11, in situ reporter) PMID:17942482
- Cog4: (embryonic stage 11, RNA in situ); (embryonic stage 12, RNA in situ)
- awd: (embryonic stage 11, RNA in situ); (embryonic stage 12, RNA in situ)
- Noc1: (embryonic stage 12, RNA in situ); (embryonic stage 11, RNA in situ)
- CG18273: (embryonic stage 12, RNA in situ); (embryonic stage 11, RNA in situ)
- eEF1delta: (embryonic stage 11, RNA in situ); (embryonic stage 12, RNA in situ)
- mir-1: (embryonic stage 13, RNA in situ) PMID:16330759; (embryonic stage 12, RNA in situ) PMID:16330759
- Ndfip: (embryonic stage 12, RNA in situ); (embryonic stage 11, RNA in situ)
- Gli: (embryonic stage 11, RNA in situ); (embryonic stage 12, RNA in situ)
- CR18166: (embryonic stage 12, RNA in situ); (embryonic stage 11, RNA in situ)
- net: (embryonic stage 12, RNA in situ); (embryonic stage 11, RNA in situ)
- IleRS: (embryonic stage 11, RNA in situ); (embryonic stage 12, RNA in situ)
- CCT3: (embryonic stage 12, RNA in situ); (embryonic stage 11, RNA in situ)
- Swip-1: (embryonic stage 11, RNA in situ); (embryonic stage 12, RNA in situ)
- Ip259: (embryonic stage 11, RNA in situ); (embryonic stage 12, RNA in situ)
- CCT1: (embryonic stage 12, RNA in situ); (embryonic stage 11, RNA in situ)
- Aatf: (embryonic stage 12, RNA in situ); (embryonic stage 11, RNA in situ)
- Cyt-c1: (embryonic stage 11, RNA in situ); (embryonic stage 12, RNA in situ)
- CG11076: (embryonic stage 11, RNA in situ); (embryonic stage 12, RNA in situ)
- sprt: (embryonic stage 11, RNA in situ); (embryonic stage 12, RNA in situ)
- TBPH (TAR DNA-binding protein-43 homolog): (embryonic stage 12, RNA in situ); (embryonic stage 11, RNA in situ)
- slim (scruin like at the midline): (embryonic stage 11, RNA in situ); (embryonic stage 12, RNA in situ)
- Srp68: (embryonic stage 12, RNA in situ); (embryonic stage 11, RNA in situ)
- betaTub85D: (embryonic stage 12, RNA in situ); (embryonic stage 11, RNA in situ)
- CG34149 (uncharacterized protein): (embryonic stage 12, RNA in situ); (embryonic stage 11, RNA in situ)
- ScpX: (embryonic stage 12, RNA in situ); (embryonic stage 11, RNA in situ)
- CG11417: (embryonic stage 11, RNA in situ); (embryonic stage 12, RNA in situ)
- Cdc42: (embryonic stage 11, RNA in situ); (embryonic stage 12, RNA in situ)
- Cph: (embryonic stage 11, RNA in situ); (embryonic stage 12, RNA in situ)
- l(1)G0004 (lethal (1) G0004): (embryonic stage 11, RNA in situ); (embryonic stage 12, RNA in situ)
- Pcl: (embryonic stage 11, RNA in situ); (embryonic stage 12, RNA in situ)
- CG9795: (embryonic stage 11, RNA in situ); (embryonic stage 12, RNA in situ)
- Asph: (embryonic stage 12, RNA in situ); (embryonic stage 11, RNA in situ)
- Elp1: (embryonic stage 12, RNA in situ); (embryonic stage 11, RNA in situ)
- CG11857: (embryonic stage 11, RNA in situ); (embryonic stage 12, RNA in situ)
- CG5080: (embryonic stage 11, RNA in situ); (embryonic stage 12, RNA in situ); 5 more
